Organism: Rattus norvegicus
Source: DrugCentral

Targets (4):
- Oprk1 (opioid receptor, kappa 1): pIC50 9.27; gpcr
- Oprd1 (opioid receptor, delta 1): pIC50 9.27; gpcr
- Sigmar1 (sigma non-opioid intracellular receptor 1): pIC50 9.27; gpcr
- Oprm1 (opioid receptor, mu 1): pIC50 9.2; gpcr

Compound: levallorphan
